microRNA set: negative regulation of arginine catabolic process (GO:1900082)
Species: Homo sapiens
Database: miEAA, GO Annotations mature

microRNAs (1):
- hsa-miR-21-5p
